microRNA set: D5 dopamine receptor binding (GO:0031752)
Species: Homo sapiens
Database: miEAA, GO Annotations indirect mature

microRNAs (57):
hsa-miR-432-5p, hsa-miR-1305, hsa-miR-3134, hsa-miR-570-3p, hsa-miR-323b-5p, hsa-miR-4424, hsa-miR-379-3p, hsa-miR-200a-3p, hsa-miR-30d-5p, hsa-miR-410-5p, hsa-miR-149-5p, hsa-miR-23b-3p, hsa-miR-1-3p, hsa-miR-30b-5p, hsa-miR-3145-3p, hsa-miR-218-5p, hsa-miR-8087, hsa-miR-93-5p, hsa-miR-30a-5p, hsa-miR-548g-3p, hsa-miR-3924, hsa-miR-30c-5p, hsa-miR-138-1-3p, hsa-miR-3664-3p, hsa-miR-4534,
hsa-miR-4309, hsa-miR-494-5p, hsa-miR-141-3p, hsa-miR-4518, hsa-miR-411-3p, hsa-miR-26b-5p, hsa-miR-100-5p, hsa-miR-155-5p, hsa-miR-4441, hsa-miR-124-3p, hsa-miR-4495, hsa-miR-6715b-3p, hsa-miR-211-3p, hsa-miR-7-5p, hsa-miR-335-3p, hsa-miR-31-5p, hsa-miR-98-5p, hsa-miR-29b-1-5p, hsa-miR-4270, hsa-miR-3198, hsa-miR-8082, hsa-miR-548av-3p, hsa-miR-4653-3p, hsa-miR-9500, hsa-miR-18a-3p,
hsa-miR-6754-5p, hsa-miR-335-5p, hsa-miR-5571-5p, hsa-miR-3614-3p, hsa-miR-380-3p, hsa-miR-30e-5p, hsa-miR-1266-5p
